PMC9246109-pbio.3001682.s004.xlsx-deseq TypeIIvsTypeIII dn-Type II Arrested Versus Type III Down-Regulated
Homo sapiens, Enrichr library Rummagene signatures

Study: PMC9246109
Set type: gene sets mined from supplementary tables of open-access papers
Resource: https://rummagene.com/

Labelled down (831):
RAB12 SNRPG SMIM10L2A MYL6B RAB5IF CTDP1 H2AC8 MAP3K8 SYCN EXOSC1 BRCC3 PSMB3 TOMM5 SOX4 SF3B5 NDUFB8 GGT2P SELENOO IFITM2 PSMD3 CAPNS1 EI24 TMEM140 PTS RPS27L
OR7C1 YDJC SLCO2B1 PHPT1 LAMTOR2 DYNLT1 SNRNP25 DPH6 OGFR RPS21 PGP GDPD2 RP9 LARGE2 TRAPPC2L ATG4D RMND5B TET1 SP5 MRPS28 UBXN2B KLHL42 PITX1 UBE3A NSA2
ELOC COQ5 COX8C DALRD3 CCDC85B ANKRD33B ZNG1C HNRNPL COX5A RAP1A RPS26 CTBP1 TMEM200C GOLPH3 COX6C CIAO2B PANK2 UQCRFS1 HSD17B10 MIEN1 CISD3 H4C15 PDSS1 COX4I1 H2AC7
GTF2H2C GDF11 RPL19 CHST11 SPTLC2 RYK AKAP17A RAB40B NDUFB3 MKKS ERLEC1 TCEA1 RPL18 C1QL1 SLC35B1 GSK3A FMC1-LUC7L2 CAMLG TATDN1 SLIRP NDUFA9 CHRNA5 COX8A GNG5B MRPS18A
FTHL17 H2AC4 PIGP ABHD1 JTB TMEM11 GBA1 FNTB TMA7 COX6B1 GAN NXNL1 WEE1 PIGBOS1 LIM2 CREBL2 UQCRFS1P1 GGTLC2 TBCA CT47A6 DNAJC19 SURF1 RPS25 COX5B RNASEH2B
NDUFA3 ATP5PF CBX4 COX7B NUDT5 CBX7 SLC7A4 S100A10 ATOX1 COX7A2 TRIM24 RPL38 RPS29 LSM6 MCMDC2 RAB40A TMEM183A DGUOK H4C1 RPS16 COPS9 CST3 EIF4EBP2 RPS2 PPP1CC
GRIN3B SNRPD2 PABPC3 CD74 ZSWIM7 MYPOP S100A14 CT47A5 TMA7B VAMP8 ADNP MTERF1 PGLYRP2 MRPL40 EIF5AL1 FIGNL2 PPP1R14B CISD1 MAP4K4 FBXO9 TIMM23B EGFLAM IFITM3 MARCKS AKAP17BP
MDP1 LAGE3 COX7B2 RGS5 SCGB3A2 B3GNT8 CT47A3 DYNLL2 REEP3 MAGOHB ALG14 SMYD2 MEX3D FABP5P3 ATP5F1E RGCC NDUFA2 CD53 PTGDR2 ARL10 REX1BD FOXP3 TIMM29 NIT2 ABRAXAS1
MAP1LC3B RPS13 MAZ RPL39L B3GAT2 ROMO1 PIR FNTA CHURC1 NOL7 RPL23 RPS18 DLAT GET4 OAZ3 KLF5 JOSD2 REC8 LAPTM4B LAMTOR3 AKR7A2 KHDC1 RPP21 RPL8 RGS10
RC3H2 ATP5F1EP2 KRTCAP2 ZNG1A MRPL41 REEP5 KRT10 RWDD1 GTF2H2C_2 MRPL54 ELOB SNRPD1 ATP5MK CIAO2A RPL13A ATG10 MRPL55 DMWD CALM2 TMEM248 NDUFB2 LIN28B FOXC1 NAA38 ATP5PO
UQCRH NDUFA12 IQSEC2 PLEKHH1 BRD10 NDUFS6 CDC34 EEF1AKMT1 COQ3 TEX261 TIMM23 SLC22A17 SEC11C EIF5A ZNF628 MTHFS COLEC12 GOSR1 B3GNT9 PPP1R42 CENATAC ATP5MJ TRAPPC2 NOP16 WTAP
SMDT1 RPL26L1 GADD45GIP1 NALF2 ATP5ME NSMAF IL6ST CHCHD10 PIN4 E2F3 NDUFA1 H2AC12 ITPA H4C4 PGAM4 OXT RPS7 COA3 MRPL52 SNRPN BLOC1S1 TM4SF5 RPL34 ATP5F1B TPT1P8
ENC1 TMEM60 TMEM160 SMIM20 EVA1B MRPL11 PWWP2A PRIM1 HSP90AA1 BIN1 RAB18 NUDT6 NPC2 RPS11 COX7C LYSET SPTSSA RBPMS2 MRPS24 SMIM26 H3C15 TMEM45B PRPF19 RBX1 H4C2
PPP2R5A CT47C1 GTF2H2 OXCT1 CEBPB TMEM191C MBNL3 PNKP GSTP1 MRPS25 NTNG1 GJA1 RPA3 FXYD4 ABHD12 MRPL17 RIMBP3B CT47A2 CHCHD1 MFRP EEF1E1 TRIR H4C16 IL17D SAV1
HDDC2 POLR2I SUV39H1 FMC1 ESX1 PRSS23 NSRP1 KCTD3 SMIM10L1 MRPL32 SLC25A5 CGRRF1 RPL18A H4C14 H2AZ2 DPCD NDUFAF8 RPAIN CITED4 LYSMD1 RPS10 RNASEK HDDC3 RBIS PRPH
LSM7 H2AB3 DUT PGAM1 NDUFB1 RALGAPA1 NRTN SFT2D1 BCCIP PDCL2 POLR2J2 MOV10L1 MRPL51 ZCRB1 TPGS1 TMEM126A RPL36 POP5 PMEPA1 LSM5 IER3 H2BC13 SNURF CYSTM1 AK4
FAM241A SWI5 IMMP1L BPNT2 ZNG1E NUDT16L1 TAF10 MT1X CSNK2B CD151 DDRGK1 SGPP1 PRKX ERBB2 MZT2B TFCP2L1 KPNA4 ETV2 DPM3 UBE2D2 CT47A1 GLRX2 RPS19 PET100 OR7C2
H2BC5 POLE4 APRT SUB1 FTH1P19 FABP5 APOE CUTA HSPE1 COXFA4 RPS26P11 POLR2K FAF1 YBX3 PHIP SARAF KGD4 RER1 MRPS21 RHOV IGFBP7 ZNG1B NLK BOLA2 CTSA
ZBTB20 TMEM191B CNPY2 ERN2 MIOS SNRPE CKS2 HPCA ISCA2 MPST BOLA2B TMBIM4 CLEC11A RPS28 NMU MATN4 DNAJC25 CENPW SRP19 C1QTNF5 NDUFS8 MTLN COMMD6 H1-10 CBARP
SOAT2 DDT NDUFB6 AIMP1 YIF1A IPMK LIF CTSH PIGL RPL39 SYPL1 MED7 SLC6A8 MTFP1 MIF RPS24 OST4 RPL5 BAIAP2L2 MYL12A H4C11 UQCRQ ILK PAFAH1B3 SMIM10L2B
ZMYM3 ERF SNAPIN PLPP1 COX17 ABRACL GABARAP MYL12B RPL30 MZT2A TAB2 ENY2 CT47A11 GTF2F2 RBPMS NENF ZNG1F TIAL1 SSBP1 AKR7L RPS8 APOC1 CT47A8 HOXB4 TXNL4A
RPL26 SOX18 PILRB DYNLT3 THOC7 H4C8 SDAD1 COQ4 IRF2BP1 RNF181 ATPSCKMT POGK TDG BTBD6 FRMPD3 TIMM13 TSEN15 CT47A4 USF2 ARHGAP5 HSPD1 TIMM10 SMIM19 GSTO1 PLBD1
ARMC10 PPP3CA H2AB2 PFDN5 SAPCD2 NDUFS4 CCT8 MAG ITGB3BP PDCD5 PABPC1 BOLA3 RAB40AL NTN5 CDH22 COX6A1 SEC61B NDUFA13 DYNLL1 CHCHD7 MPZL1 LSM3 NNAT TMEM120A AIRE
MED31 TIMM8B ZNF593OS F8A2 ZNRF3 APOOL MRPS18C TMEM54 FBXO32 HNRNPAB MRPL15 POLR2J UQCRHL KHDRBS3 RIMBP3C TSPAN3 RPL28 F8A1 H2AC20 FOXC2 TMEM186 SEM1 SURF2 RPL36A SMIM10
POLR2J3 NDUFB9 PAFAH1B1 FLVCR1 SAMD5 TLCD1 PI4KA RNF5 RPL37A RPL36AL GNG10 ABHD17A RNF39 HMGN1 TPT1 PDXP NDUFS5 RPLP2 RPL31 RHOQ CEBPA ITM2B F8A3 UQCC6 CACHD1
TAP1 GTF2H5 PGRMC2 RAB15 MSX2 GGT1 REP15 TOMM7 FXN MRPL57 SNRNP70 LAMA1 CLCN7 VPS29 RPL27 CT47A10 DNAJC25-GNG10 MT2A CTU1 H4C6 ATP6V0C TMEM147 SMAP1 ATP5MG HEBP2
ZNF670 COX14 STARD10 WASHC3 UQCC2 HOXC9 GGTLC1 SNRPF ESD NEMF FBH1 UFC1 FZD8 PROM1 PCSK1N EXOSC8 RPL35A UQCR10 ITGB7 DHFR SOD1 LAMP1 MCTS1 AK4P3 SMIM13
H3C13 SNRPGP15 RPS27 PAGR1 POLR2H ATP6V1F CTAG1B CNR2 AAMDC DUSP9 JUND SLA2 CHURC1-FNTB H4C13 ARPC5L ZBTB7A EBPL COX7A2P2 MLEC KHDC1L DHFR2 TTLL10 TMEM258 SKA3 GNG5
FAM120A DDTL CDYL FUNDC2 CSTB MTX1 SNX24 PSMB4 RPL7 DMAC1 UBE2S PPP2R5D ATP6V0E1 RPL21 TM9SF1 NDUFV2 NOPCHAP1 PTH2 CKLF POLR2L CTAG1A RAD51C ARRDC4 TMEM183BP ABHD17C
AIF1L UBE2V2 TMEM216 GGT3P MRPL16 SLC17A5 TMEM256 FGF13 QTGAL UQCRB RIMBP3 H4C3 AKR7A3 FKBP1B HACD2 TCEAL8 DUSP15 CNIH4 H4C5 NETO2 MORC4 PITPNA HSP90AA4P LSM8 UQCR11
NDUFC2 UBL5 POLR2F IPO5 MAP1LC3B2 TMEM165 ORMDL1 GGTLC3 NOP10 PFN1 SYK SOX2 PHYHD1 LARP6 CT47A12 DNAJB2 AGBL5 PPP1R14A SLC12A3 PSMB6 H4C9 NDUFA5 DNMT3L PCBD2 TMEM141
PKIG H4C12 MAPK14 NAPG ALG5 MAP3K13 H3C14 SAP25 TSR3 NDUFB4 DSE CT47B1 KLK15 ATP5MF MACROH2A1 PNRC1 MRPL36 PRKY UBE2T POLR1H SEC61G GLRX5 UBXN8 CREB3 CT47A9
MRPL13 CLDND2 WWC1 H2AB1 MRPL33 CNFN TLE1 COP1 PHKG1 MBD2 RPL10L HDGFL1 NAA11 TESC NDUFC2-KCTD14 LATS2 RPS17 ALOX5 TMEM259 NDUFAF2 RPS23 RPS27A RPL37AP8 ATP5MGL TMEM238
MICOS13 CT47A7 NUDT1 MICOS10 TXNDC17 TMEM35B
